Organism: Homo sapiens
Source: Harmonizome dataset DISEASES Text-mining Gene-Disease Association Evidence Scores
Set type: disease
Association: gene-disease associations from automated text-mining of biomedical literature
Measurement: association by text-mining

Genes (10):
IGLV9-49 CRP GAS6 MGP F9 PPIG SOD2 GPX5 GPX4 GPX1

Gene set: acute maxillary sinusitis
A maxillary sinusitis which lasts for less than 4 weeks. (Human Disease Ontology, DOID_2050)
